# PMID28766366-Compound-Scheme25-3

Organism: Homo sapiens
Source: Probes & Drugs

Targets (10):
- CDK5 (cyclin dependent kinase 5): biochemical pActivity 5.19
- GSK3-BETA: biochemical pActivity 6.85
- GSK3A (glycogen synthase kinase 3 alpha): biochemical pActivity 6.85
- CLK3 (CDC like kinase 3): biochemical pActivity 6.5
- DYRK1A (dual specificity tyrosine phosphorylation regulated kinase 1A): biochemical pActivity 7.25
- CLK2 (CDC like kinase 2): biochemical pActivity 6.82
- CLK1 (CDC like kinase 1): biochemical pActivity 7.64
- CDK5R1 (cyclin dependent kinase 5 regulatory subunit 1): biochemical pActivity 5.19
- DYRK1B (dual specificity tyrosine phosphorylation regulated kinase 1B): biochemical pActivity 7.38
- CLK4 (CDC like kinase 4): biochemical pActivity 7.52
